Nestor-Guillermo progeria syndrome
Mus musculus, Alliance of Genome Resources disease annotations

A progeroid syndrome that is characterized by lipoatrophy, osteoporosis, and very severe osteolysis. Patients have no cardiovascular impairment, diabetes mellitus, or hypertriglyceridemia, but suffer profound skeletal abnormalities that affect their quality of life and that has material basis in homozygous mutation in the BANF1 gene on chromosome 11q13. Onset is after 2 years of age.

Identifier: DOID:0081334
Synonyms: NGPS; PROGERIA SYNDROME, CHILDHOOD-ONSET, WITH OSTEOLYSIS; PSCOO
Parent terms: is a autosomal recessive disease; is a progeroid syndrome; is a Progeria Syndrome, Childhood-Onset; is a Osteolysis
Evidence codes: IEA electronic annotation

Associated genes (2):
- Banf2 (BANF family member 2): implicated via orthology, IEA based on baf (Dme), baf-1 (Cel)
- Banf1 (BAF nuclear assembly factor 1): implicated via orthology, IEA based on BANF1 (Hsa), baf (Dme), baf-1 (Cel)
